TPKI-60
Homo sapiens, Probes & Drugs

Targets (4):
- EGFR (epidermal growth factor receptor): cellular pActivity 6.23
- ERBB2 (erb-b2 receptor tyrosine kinase 2): cellular pActivity 6.14
- ERBB3 (erb-b2 receptor tyrosine kinase 3): cellular pActivity 6.23
- ERBB4 (erb-b2 receptor tyrosine kinase 4): cellular pActivity 6.23
